Organism: Mus musculus
Source: Alliance of Genome Resources curated wild-type expression
Aspect: anatomical structure

Genes expressed here (35):
- Slc38a4 (solute carrier family 38, member 4): (TS15, RT-PCR) PMID:31570606; (TS19, RT-PCR) PMID:31570606
- Epo (erythropoietin): (TS11, immunohistochemistry); (TS10, immunohistochemistry)
- Col4a1 (collagen, type IV, alpha 1): (TS13, immunohistochemistry) PMID:11391004; (TS20, northern) PMID:7516699; 4 more
- Nid1 (nidogen 1): (TS11, RNA in situ) PMID:8286607; (TS09, immunohistochemistry) PMID:21670148; 7 more
- Thbd (thrombomodulin): (TS17, immunohistochemistry) PMID:12195698
- Lamb2 (laminin, beta 2): (TS11, immunohistochemistry) PMID:15895400
- Col4a2 (collagen, type IV, alpha 2): (TS09, immunohistochemistry) PMID:9175728
- Sparc (secreted acidic cysteine rich glycoprotein): (TS20, RNA in situ) PMID:40544540; (TS19, immunohistochemistry) PMID:40544540
- Pam16 (presequence translocase-asssociated motor 16): (TS09, immunohistochemistry) PMID:12704206
- Slc38a1 (solute carrier family 38, member 1): (TS15, RT-PCR) PMID:31570606; (TS19, RT-PCR) PMID:31570606
- Fn1 (fibronectin 1): (TS10, immunohistochemistry) PMID:376373
- Lamb1 (laminin B1): (TS11, RNA in situ) PMID:8286607; (TS13, RNA in situ) PMID:8286607; 4 more
- Tle3 (transducin-like enhancer of split 3): (TS09, RNA in situ) PMID:8989517
- Lama2 (laminin, alpha 2): (TS11, immunohistochemistry) PMID:15895400; (TS09, immunohistochemistry) PMID:9175728; 1 more
- Hspg2 (perlecan (heparan sulfate proteoglycan 2)): (TS11, immunohistochemistry) PMID:15895400
- Dag1 (dystroglycan 1): (TS09, immunohistochemistry) PMID:9175728; (TS09, immunohistochemistry) PMID:15383666; 1 more
- Lamc1 (laminin, gamma 1): (TS11, immunohistochemistry) PMID:15895400; (TS11, immunohistochemistry) PMID:8872465; 4 more
- Slc38a2 (solute carrier family 38, member 2): (TS19, RT-PCR) PMID:31570606; (TS15, RT-PCR) PMID:31570606
- Igf1r (insulin-like growth factor I receptor): (TS24, RNA in situ) PMID:22159122; (TS21, RNA in situ) PMID:22159122
- Dll4 (delta like canonical Notch ligand 4): (TS11, RNA in situ) PMID:11798067
- Lama3 (laminin, alpha 3): (TS11, immunohistochemistry) PMID:15895400
- Vegfa (vascular endothelial growth factor A): (TS12, RNA in situ) PMID:7647376
- Stab1 (stabilin 1): (TS15, RNA in situ) PMID:15907457
- Lama1 (laminin, alpha 1): (TS15, RNA in situ) PMID:8286607; (TS11, RNA in situ) PMID:8286607; 10 more
- Rif1 (replication timing regulatory factor 1): (TS11, immunohistochemistry) PMID:15042697
- Samd1 (sterile alpha motif domain containing 1): (TS13, RT-PCR) PMID:36810619
- Fst (follistatin): (TS11, RNA in situ) PMID:7821227
- Lamc2 (laminin, gamma 2): (TS11, immunohistochemistry) PMID:15895400
- Epor (erythropoietin receptor): (TS08, immunohistochemistry); (TS10, immunohistochemistry)
- Gata4 (GATA binding protein 4): (TS10, RNA in situ) PMID:8660897
- Smoc2 (SPARC related modular calcium binding 2): (TS13, immunohistochemistry) PMID:18582461
- Nid2 (nidogen 2): (TS11, RNA in situ) PMID:15895400; (TS11, immunohistochemistry) PMID:15895400; 1 more
- Gata6 (GATA binding protein 6): (TS10, RNA in situ) PMID:8660897; (TS10, knock-in reporter) PMID:9895320; 1 more
- Tcf7 (transcription factor 7, T cell specific): (TS11, RNA in situ) PMID:8223271
- Ccdc134 (coiled-coil domain containing 134): (TS09, immunohistochemistry) PMID:29115376

Structure: Reichert's membrane
Identifier: EMAPA:16057
Parent terms: is a basement membrane; part of parietal endoderm
